Organism: Caenorhabditis elegans
Source: Gene Ontology annotations
Aspect: molecular function
Evidence codes: IBA biological aspect of ancestor; IEA electronic annotation

Genes annotated directly (1):
- hgo-1: enables, IEA; IBA

GO term: homogentisate 1,2-dioxygenase activity
Catalysis of the reaction: homogentisate + O2 = 4-maleylacetoacetate + H+.
Identifier: GO:0004411
Parent terms: is a oxidoreductase activity, acting on single donors with incorporation of molecular oxygen, incorporation of two atoms of oxygen
